# Cytoplasmic Ribosomal Proteins Mus musculus WP163

Organism: Mus musculus
Source: Enrichr library WikiPathways 2016
Set type: genes taking part in a curated pathway
Resource: http://www.wikipathways.org/index.php/Download_Pathways

Genes (70):
- Fau (FAU ubiquitin like and ribosomal protein S30 fusion)
- Rpl10 (ribosomal protein L10)
- Rpl10a (ribosomal protein L10A)
- Rpl11 (ribosomal protein L11)
- Rpl12 (ribosomal protein L12)
- Rpl13 (ribosomal protein L13)
- Rpl13a (ribosomal protein L13A)
- Rpl15 (ribosomal protein L15)
- Rpl17 (ribosomal protein L17)
- RPL17-C18ORF32
- Rpl18 (ribosomal protein L18)
- Rpl18a (ribosomal protein L18A)
- Rpl19 (ribosomal protein L19)
- Rpl21 (ribosomal protein L21)
- Rpl22 (ribosomal protein L22)
- Rpl24 (ribosomal protein L24)
- Rpl26 (ribosomal protein L26)
- Rpl27 (ribosomal protein L27)
- Rpl27a (ribosomal protein L27A)
- Rpl28 (ribosomal protein L28)
- Rpl3 (ribosomal protein L3)
- Rpl30 (ribosomal protein L30)
- Rpl31 (ribosomal protein L31)
- Rpl32 (ribosomal protein L32)
- Rpl35 (ribosomal protein L35)
- Rpl35a (ribosomal protein L35A)
- Rpl37 (ribosomal protein L37)
- Rpl37a (ribosomal protein L37a)
- Rpl38 (ribosomal protein L38)
- Rpl39 (ribosomal protein L39)
- Rpl4 (ribosomal protein L4)
- Rpl6 (ribosomal protein L6)
- Rpl7 (ribosomal protein L7)
- Rpl7a (ribosomal protein L7A)
- Rpl8 (ribosomal protein L8)
- Rpl9 (ribosomal protein L9)
- Rplp0 (ribosomal protein lateral stalk subunit P0)
- Rplp2 (ribosomal protein lateral stalk subunit P2)
- Rps10 (ribosomal protein S10)
- Rps11 (ribosomal protein S11)
- Rps12 (ribosomal protein S12)
- Rps13 (ribosomal protein S13)
- Rps14 (ribosomal protein S14)
- Rps15 (ribosomal protein S15)
- Rps15a (ribosomal protein S15A)
- Rps16 (ribosomal protein S16)
- Rps17 (ribosomal protein S17)
- Rps18 (ribosomal protein S18)
- Rps19 (ribosomal protein S19)
- Rps2 (ribosomal protein S2)
- Rps20 (ribosomal protein S20)
- Rps21 (ribosomal protein S21)
- Rps23 (ribosomal protein S23)
- Rps24 (ribosomal protein S24)
- Rps25 (ribosomal protein S25)
- Rps26 (ribosomal protein S26)
- Rps27a (ribosomal protein S27A)
- Rps28 (ribosomal protein S28)
- Rps29 (ribosomal protein S29)
- Rps3 (ribosomal protein S3)
- RPS4Y1
- Rps5 (ribosomal protein S5)
- Rps6 (ribosomal protein S6)
- Rps6ka1 (ribosomal protein S6 kinase A1)
- Rps6ka2 (ribosomal protein S6 kinase A2)
- Rps6ka3 (ribosomal protein S6 kinase A3)
- Rps6kb2 (ribosomal protein S6 kinase B2)
- Rps7 (ribosomal protein S7)
- Rps8 (ribosomal protein S8)
- Rpsa (ribosomal protein SA)
